Organism: Drosophila melanogaster
Source: Alliance of Genome Resources curated wild-type expression

Genes expressed here (2):
- neur (neuralized): (third instar larval stage, in situ reporter) PMID:8674417
- smid (smallminded): (adult stage, in situ reporter) PMID:8788252

Structure: campaniform sensillum of dorsal radius Sc12
Campaniform sensillum of the dorsal side of the medial radius of the adult wing. These cells are arranged in two distinct fields. The first has four circular sensilla with high profile and with a socket (type 1), distributed on the anterior face of the medial radius, with each sensillum around 4.5 micrometers in diameter (d.Rad.D). The second has eight circular sensilla, with low profile and with socket (type 3), with each sensillum between 5.0-5.5 micrometers in diameter (d.Rad.E).
Identifier: FBbt:00004346
Synonyms: d.Rad.D + d.Rad.E; sensillum campaniformium of dorsal radius Sc12
Parent terms: is a campaniform sensillum of dorsal radius; part of medial radius
